mRNA alternative polyadenylation
Homo sapiens, Gene Ontology annotations

The process of generating multiple mRNA molecules with variable 3'-end length formation from a given pre-mRNA by differential use of cleavage and polyadenylation signals (pA signals).

Identifier: GO:0110104
Parent terms: is a mRNA 3'-end processing
Aspect: biological process
Evidence codes: IBA biological aspect of ancestor; IMP mutant phenotype

Genes annotated directly (3):
- CPSF6 (cleavage and polyadenylation specific factor 6): involved in, IMP PMID:20695905; IMP PMID:23187700; IMP PMID:29276085; IBA
- NUDT21 (nudix hydrolase 21): involved in, IMP PMID:17098938; IMP PMID:20695905; IMP PMID:23187700; IMP PMID:29276085
- CPSF7 (cleavage and polyadenylation specific factor 7): involved in, IMP PMID:20695905; IMP PMID:29276085; IBA
